# Fetal Development-L1-Ganglion Cells

Organism: Homo sapiens
Source: Enrichr library Azimuth 2023
Set type: marker genes of a cell type
Resource: https://azimuth.hubmapconsortium.org/

Genes (9):
CADM2, CTNNA2, EBF1, EPHA6, KCNIP4, MDGA2, NRG3, RALYL, ROBO2
